# TG(24:1(15Z)/20:3(5Z,8Z,11Z)/20:5(5Z,8Z,11Z,14Z,17Z))

Organism: Homo sapiens
Source: Harmonizome dataset HMDB Metabolites of Enzymes
Set type: metabolite
Association: protein-metabolite associations by manual literature curation
Measurement: association by literature curation

Genes (34):
- LIPC (lipase C, hepatic type)
- LIPF (lipase F, gastric type)
- LIPE (lipase E, hormone sensitive type)
- CPT1B (carnitine palmitoyltransferase 1B)
- CD36 (CD36 molecule (CD36 blood group))
- DGAT1 (diacylglycerol O-acyltransferase 1)
- PLB1 (phospholipase B1)
- PNPLA3 (patatin like domain 3, 1-acylglycerol-3-phosphate O-acyltransferase)
- SLC27A1 (solute carrier family 27 member 1)
- P4HB (prolyl 4-hydroxylase subunit beta)
- PNPLA4 (patatin like domain 4, phospholipase and triacylglycerol lipase)
- MOGAT2 (monoacylglycerol O-acyltransferase 2)
- MOGAT3 (monoacylglycerol O-acyltransferase 3)
- LPL (lipoprotein lipase)
- CES1 (carboxylesterase 1)
- APOA4 (apolipoprotein A4)
- APOE (apolipoprotein E)
- CETP (cholesteryl ester transfer protein)
- CPT1A (carnitine palmitoyltransferase 1A)
- PNLIPRP1 (pancreatic lipase related protein 1)
- LIPG (lipase G, endothelial type)
- APOB (apolipoprotein B)
- CEL (carboxyl ester lipase)
- LIPA (lipase A, lysosomal acid type)
- MOGAT1 (monoacylglycerol O-acyltransferase 1)
- PNLIP (pancreatic lipase)
- MGLL (monoglyceride lipase)
- APOA1 (apolipoprotein A1)
- PNLIPRP2 (pancreatic lipase related protein 2 (gene/pseudogene))
- CPT2 (carnitine palmitoyltransferase 2)
- APOA5 (apolipoprotein A5)
- APOC3 (apolipoprotein C3)
- MTTP (microsomal triglyceride transfer protein)
- DGAT2 (diacylglycerol O-acyltransferase 2)

Link: http://www.hmdb.ca/metabolites/HMDB52121
